# iron deficiency anemia

Organism: Xenopus laevis
Source: Alliance of Genome Resources disease annotations
Evidence codes: IEA electronic annotation

A microcytic anemia that is characterized by pallor, fatigue, lightheadedness, and weakness and has material basis in low total body iron causing impaired synthesis of red blood cells.

Associated genes (8):
- gpx1.L (glutathione peroxidase 1 L homeolog): implicated via orthology, IEA based on GPX1 (Hsa)
- gpx1.S (glutathione peroxidase 1 S homeolog): implicated via orthology, IEA based on GPX1 (Hsa)
- gsr.L (glutathione reductase L homeolog): marker via orthology, IEA based on GSR (Hsa)
- itga2.L (integrin subunit alpha 2 L homeolog): implicated via orthology, IEA based on ITGA2 (Hsa)
- tf.L (transferrin L homeolog): implicated via orthology, IEA based on TF (Hsa)
- tf.S (transferrin S homeolog): implicated via orthology, IEA based on TF (Hsa)
- tnf.L (tumor necrosis factor L homeolog): implicated via orthology, IEA based on TNF (Hsa)
- tnf.S (tumor necrosis factor S homeolog): implicated via orthology, IEA based on TNF (Hsa)

Identifier: DOID:11758
Synonyms: iron deficiency anemias
Parent terms: is a hypochromic microcytic anemia; is a iron metabolism disease; is a nutritional deficiency disease
